# ANXA2

Organism: Homo sapiens
Source: miEAA, NPInter mature

microRNAs (23):
- hsa-miR-132-3p
- hsa-miR-1538
- hsa-miR-155-3p
- hsa-miR-185-3p
- hsa-miR-212-5p
- hsa-miR-23b-3p
- hsa-miR-29a-3p
- hsa-miR-29b-1-5p
- hsa-miR-29b-2-5p
- hsa-miR-29c-3p
- hsa-miR-3137
- hsa-miR-3146
- hsa-miR-3191-3p
- hsa-miR-3199
- hsa-miR-320e
- hsa-miR-377-3p
- hsa-miR-513a-3p
- hsa-miR-555
- hsa-miR-574-3p
- hsa-miR-588
- hsa-miR-767-3p
- hsa-miR-769-3p
- hsa-miR-92a-1-5p
